Organism: Xenopus tropicalis
Source: Gene Ontology annotations
Aspect: molecular function
Evidence codes: IEA electronic annotation

Genes annotated directly (1):
- adat1: enables, IEA

GO term: tRNA-specific adenosine-37 deaminase activity
Catalysis of the reaction: adenosine-37 + H2O = inosine-37 + NH4+, in a tRNA-Ala molecule.
Identifier: GO:0043829
Synonyms: tRNA(Ala)-A37 deaminase activity; tRNA-specific adenosine deaminase 1
Parent terms: is a tRNA-specific adenosine deaminase activity
